# GOBP_POSITIVE_REGULATION_OF_MOLECULAR_FUNCTION

Organism: Homo sapiens
Source: MSigDB 2026.2.Hs, GO biological process

positive regulation of molecular function

Members (362):
ABI1, ABR, ACR, ACTN4, ADCY8, ADCYAP1, ADIPOQ, ADORA2B, ADORA3, AGAP2, AHSA1, AKT1, AKTIP, ALS2, ANGPT1, APC2, ARAP1, ARHGAP11A, ARHGAP42, ARHGEF16, ARRDC3, ARRDC4, ASAP3, ASPH, ATP2A1,
ATPSCKMT, AVPR2, AZIN2, B3GAT3, BCAR3, BCAS3, BCR, BMI1, BMP2, BMP4, CACNA1C, CACNA1D, CACNB3, CACUL1, CALCA, CAP1, CAP2, CARD10, CARD14, CASQ1, CASS4, CCDC125, CCDC88A, CCNY, CDC14B,
CDC20, CDKN1A, CHP1, CHP2, CHRNA7, CHTF18, CHTF8, CHTOP, CIB1, CIMAP3, CLN5, COPS8, CORO1C, CR1, CRACR2A, CREB3, CRHR1, CRIPTO, CSF1R, CTSS, DAB2IP, DDR2, DDX11, DIPK2A, DNAJB11,
DNAJB2, DNAJC24, DNAJC9, DOCK10, DOCK11, DOCK8, DOCK9, DOK7, DPH3, DRD5, DSCC1, DSTYK, DTX3L, DYNAP, ECT2, EDF1, EDN1, EDNRA, EEF1A2, EGF, ELANE, ERBB2, EREG, ESR1, ETAA1,
EVI5, EVI5L, EZH2, FGF1, FGF10, FGF13, FGF18, FGF2, FGFR1, FGFR2, FGFR3, FGFR4, FLT1, FLT3, FOXC1, FXN, FZR1, GABARAPL2, GAS6, GATA3, GCH1, GIPR, GLP1R, GNAS, GPSM1,
GRN, GSK3B, GTF2B, GUCA1A, GUCA1ANB-GUCA1A, H1-0, HES1, HMGA2, HMGB1, HNRNPU, IDE, IGF1, INS, IP6K2, IRGM, ITGA6, ITGB1, ITGB1BP1, JAK2, JTB, KDM4D, KIF14, LAT, LCP2, LEP,
LILRA5, LMO4, LRRC26, LRRC38, LRRC52, LRRC55, LTA, LTB, LTBR, MAGEA2, MAGEA2B, MAGEC2, MAP2K1, MAP2K2, MAP2K3, MAP3K4, MAP3K7, MAPK14, MAPK3, MAPK8, MED25, MID1IP1, MMD, MMD2, MMP9,
MMUT, MRNIP, MST1R, MT3, MTMR9, MTOR, MTSS2, NDEL1, NEDD9, NEK10, NET1, NF1, NHEJ1, NIBAN2, NIPSNAP2, NRG1, NTRK1, NVL, ODAM, ORAI1, P2RY11, PABPN1, PARP9, PDCD10, PDGFB,
PDGFRB, PHACTR4, PIBF1, PIK3CA, PIK3CG, PIK3R5, PIK3R6, PILRB, PLA2G5, PLAUR, PLIN5, PLSCR1, PLXNB1, PNLIP, POLG2, POU4F1, POU4F2, PPIA, PRELID1, PRKAR1A, PRKAR1B, PRKAR2A, PRKAR2B, PRKCD, PRLR,
PRSS22, PRTN3, PSENEN, PSMD10, PTK2B, PTPRC, PYHIN1, RAB11FIP2, RACK1, RALBP1, RALGAPA1, RALGAPA2, RALGAPB, RANGAP1, RAP1A, RAP1GAP, RAPGEF1, RAPGEF2, RAPGEF3, RARA, RASGRP1, RASGRP2, RASSF2, RB1, RCN3,
RFC2, RFC3, RFC4, RFC5, RFK, RGN, RGP1, RGS1, RGS10, RGS16, RGS6, RGS7, RGS8, RHOA, RHOC, RHOG, RIC1, RIPK1, RIPK3, RIPOR1, RIPOR2, RPS2, RTN4R, S100A10, S100A12,
SASH1, SCN1B, SCRIB, SEMA4D, SEMG1, SEMG2, SESN2, SETMAR, SGK2, SGSM3, SH3BP1, SIPA1L1, SIRT1, SIRT2, SIRT3, SKI, SNX13, SNX18, SNX9, SRCIN1, SRGAP2, SSBP1, STAC, STAC2, STAC3,
STIM1, STIM2, STIMATE, STK11, STOX1, STRADA, STRADB, STX4, SUMO4, SYAP1, SYDE1, SYDE2, SYNGR3, TAB2, TANK, TAOK3, TBC1D2, TBC1D20, TBC1D30, TBC1D7, TCAF1, TENM1, TESC, THY1, TIGAR,
TLR3, TLR6, TMIGD3, TNFRSF10A, TNFRSF10B, TNFRSF1A, TNFRSF1B, TNFSF15, TNNT2, TNNT3, TOM1L1, TOR1AIP1, TOR1AIP2, TPD52L1, TPX2, TRAF2, TRAF4, TRIM21, TRIM6, TRPC6, TSC1, TXN, UBE2C, UBE2S, UNC119,
USP17L2, USP6NL, USP9X, VSIR, WNK2, WNK3, WNT5A, XRCC4, ZC3H15, ZFP91, ZNF16, ZNF622

Exact source: GO:0044093
